# glycosaminoglycan binding (GO:0005539)

Organism: Homo sapiens
Source: miEAA, GO Annotations indirect mature

microRNAs (462):
hsa-let-7a-5p, hsa-let-7b-5p, hsa-let-7c-5p, hsa-let-7d-5p, hsa-let-7e-5p, hsa-let-7f-2-3p, hsa-let-7f-5p, hsa-let-7g-5p, hsa-let-7i-5p, hsa-miR-101-3p, hsa-miR-103a-3p, hsa-miR-105-5p, hsa-miR-106a-5p, hsa-miR-106b-5p, hsa-miR-107, hsa-miR-1185-1-3p, hsa-miR-1185-2-3p, hsa-miR-1200, hsa-miR-1203, hsa-miR-1207-5p, hsa-miR-1224-3p, hsa-miR-1228-5p, hsa-miR-1233-5p, hsa-miR-1234-3p, hsa-miR-1238-3p,
hsa-miR-124-3p, hsa-miR-1247-3p, hsa-miR-1253, hsa-miR-125b-1-3p, hsa-miR-1260a, hsa-miR-1260b, hsa-miR-1273h-5p, hsa-miR-1276, hsa-miR-128-3p, hsa-miR-129-5p, hsa-miR-1304-5p, hsa-miR-1305, hsa-miR-1307-3p, hsa-miR-130a-3p, hsa-miR-130b-3p, hsa-miR-130b-5p, hsa-miR-136-3p, hsa-miR-142-5p, hsa-miR-143-5p, hsa-miR-144-3p, hsa-miR-145-5p, hsa-miR-146a-3p, hsa-miR-147a, hsa-miR-148a-3p, hsa-miR-148a-5p,
hsa-miR-148b-3p, hsa-miR-149-3p, hsa-miR-150-5p, hsa-miR-15a-3p, hsa-miR-15a-5p, hsa-miR-15b-5p, hsa-miR-16-5p, hsa-miR-17-5p, hsa-miR-181a-5p, hsa-miR-181b-5p, hsa-miR-181c-5p, hsa-miR-181d-5p, hsa-miR-1827, hsa-miR-186-3p, hsa-miR-186-5p, hsa-miR-188-3p, hsa-miR-18a-5p, hsa-miR-1909-3p, hsa-miR-1910-3p, hsa-miR-192-5p, hsa-miR-193b-3p, hsa-miR-195-5p, hsa-miR-196a-5p, hsa-miR-196b-5p, hsa-miR-197-3p,
hsa-miR-1972, hsa-miR-198, hsa-miR-19a-3p, hsa-miR-19b-3p, hsa-miR-202-3p, hsa-miR-202-5p, hsa-miR-203a-3p, hsa-miR-204-5p, hsa-miR-20a-5p, hsa-miR-20b-5p, hsa-miR-21-5p, hsa-miR-211-5p, hsa-miR-2114-3p, hsa-miR-215-3p, hsa-miR-215-5p, hsa-miR-216a-3p, hsa-miR-216a-5p, hsa-miR-218-5p, hsa-miR-219b-5p, hsa-miR-22-5p, hsa-miR-221-5p, hsa-miR-222-5p, hsa-miR-224-3p, hsa-miR-2276-3p, hsa-miR-2355-3p,
hsa-miR-23b-3p, hsa-miR-23b-5p, hsa-miR-24-3p, hsa-miR-2467-3p, hsa-miR-25-5p, hsa-miR-2682-5p, hsa-miR-27a-3p, hsa-miR-27b-3p, hsa-miR-28-5p, hsa-miR-300, hsa-miR-301a-3p, hsa-miR-301b-3p, hsa-miR-302a-3p, hsa-miR-302a-5p, hsa-miR-302b-3p, hsa-miR-302c-3p, hsa-miR-302c-5p, hsa-miR-302d-3p, hsa-miR-302e, hsa-miR-3065-5p, hsa-miR-30a-5p, hsa-miR-30b-3p, hsa-miR-30e-3p, hsa-miR-3120-3p, hsa-miR-3135b,
hsa-miR-3136-5p, hsa-miR-3139, hsa-miR-3147, hsa-miR-3156-3p, hsa-miR-3180, hsa-miR-3180-3p, hsa-miR-3182, hsa-miR-3183, hsa-miR-3185, hsa-miR-3190-3p, hsa-miR-3192-5p, hsa-miR-3194-3p, hsa-miR-3196, hsa-miR-3200-5p, hsa-miR-330-3p, hsa-miR-335-3p, hsa-miR-335-5p, hsa-miR-339-5p, hsa-miR-33a-3p, hsa-miR-340-3p, hsa-miR-342-5p, hsa-miR-34a-5p, hsa-miR-34b-5p, hsa-miR-34c-5p, hsa-miR-3609,
hsa-miR-361-3p, hsa-miR-3612, hsa-miR-3613-3p, hsa-miR-3621, hsa-miR-3652, hsa-miR-3663-5p, hsa-miR-3664-3p, hsa-miR-3666, hsa-miR-3680-3p, hsa-miR-3680-5p, hsa-miR-3681-3p, hsa-miR-3689a-3p, hsa-miR-3689b-3p, hsa-miR-3689c, hsa-miR-3689d, hsa-miR-369-5p, hsa-miR-3690, hsa-miR-370-3p, hsa-miR-372-3p, hsa-miR-373-3p, hsa-miR-381-3p, hsa-miR-382-3p, hsa-miR-382-5p, hsa-miR-383-3p, hsa-miR-3929,
hsa-miR-3937, hsa-miR-3944-5p, hsa-miR-3978, hsa-miR-409-3p, hsa-miR-424-5p, hsa-miR-4251, hsa-miR-4252, hsa-miR-4266, hsa-miR-4282, hsa-miR-4284, hsa-miR-4295, hsa-miR-4303, hsa-miR-4310, hsa-miR-4316, hsa-miR-4324, hsa-miR-4329, hsa-miR-4425, hsa-miR-4430, hsa-miR-4433a-3p, hsa-miR-4436b-5p, hsa-miR-4438, hsa-miR-4439, hsa-miR-4458, hsa-miR-4477a, hsa-miR-4478,
hsa-miR-449a, hsa-miR-449b-5p, hsa-miR-449c-5p, hsa-miR-4500, hsa-miR-450b-5p, hsa-miR-4519, hsa-miR-452-3p, hsa-miR-4533, hsa-miR-4537, hsa-miR-454-3p, hsa-miR-455-3p, hsa-miR-4634, hsa-miR-4635, hsa-miR-4638-3p, hsa-miR-4638-5p, hsa-miR-4643, hsa-miR-4645-5p, hsa-miR-4649-3p, hsa-miR-4659a-3p, hsa-miR-4659b-3p, hsa-miR-4662a-5p, hsa-miR-4666b, hsa-miR-4668-5p, hsa-miR-4670-3p, hsa-miR-4673,
hsa-miR-4694-5p, hsa-miR-4695-5p, hsa-miR-4706, hsa-miR-4707-3p, hsa-miR-4709-3p, hsa-miR-4711-3p, hsa-miR-4714-5p, hsa-miR-4717-3p, hsa-miR-4719, hsa-miR-4722-3p, hsa-miR-4722-5p, hsa-miR-4723-3p, hsa-miR-4728-5p, hsa-miR-4731-5p, hsa-miR-4732-5p, hsa-miR-4749-5p, hsa-miR-4753-3p, hsa-miR-4760-3p, hsa-miR-4763-3p, hsa-miR-4768-3p, hsa-miR-4781-5p, hsa-miR-4796-3p, hsa-miR-4798-3p, hsa-miR-4802-3p, hsa-miR-4802-5p,
hsa-miR-484, hsa-miR-485-5p, hsa-miR-486-3p, hsa-miR-488-3p, hsa-miR-490-3p, hsa-miR-495-3p, hsa-miR-495-5p, hsa-miR-497-5p, hsa-miR-5001-3p, hsa-miR-5003-3p, hsa-miR-5011-3p, hsa-miR-504-3p, hsa-miR-505-3p, hsa-miR-505-5p, hsa-miR-506-5p, hsa-miR-507, hsa-miR-5089-5p, hsa-miR-509-3p, hsa-miR-510-5p, hsa-miR-512-3p, hsa-miR-512-5p, hsa-miR-513a-5p, hsa-miR-515-5p, hsa-miR-516a-3p, hsa-miR-5197-3p,
hsa-miR-519a-3p, hsa-miR-519b-3p, hsa-miR-519c-3p, hsa-miR-519d-3p, hsa-miR-519e-5p, hsa-miR-520a-3p, hsa-miR-520b-3p, hsa-miR-520c-3p, hsa-miR-520d-3p, hsa-miR-520d-5p, hsa-miR-520e-3p, hsa-miR-520g-3p, hsa-miR-520h, hsa-miR-522-3p, hsa-miR-523-3p, hsa-miR-524-5p, hsa-miR-526b-3p, hsa-miR-541-5p, hsa-miR-544b, hsa-miR-545-3p, hsa-miR-548ae-3p, hsa-miR-548ah-3p, hsa-miR-548ah-5p, hsa-miR-548aj-3p, hsa-miR-548aj-5p,
hsa-miR-548am-3p, hsa-miR-548aq-3p, hsa-miR-548az-5p, hsa-miR-548c-3p, hsa-miR-548f-5p, hsa-miR-548g-5p, hsa-miR-548j-3p, hsa-miR-548n, hsa-miR-548p, hsa-miR-548t-5p, hsa-miR-548u, hsa-miR-548x-3p, hsa-miR-548x-5p, hsa-miR-550b-3p, hsa-miR-551b-5p, hsa-miR-552-5p, hsa-miR-557, hsa-miR-5584-3p, hsa-miR-5585-3p, hsa-miR-5589-5p, hsa-miR-5590-3p, hsa-miR-5680, hsa-miR-5688, hsa-miR-5690, hsa-miR-5693,
hsa-miR-570-3p, hsa-miR-574-5p, hsa-miR-578, hsa-miR-582-5p, hsa-miR-590-5p, hsa-miR-595, hsa-miR-605-5p, hsa-miR-606, hsa-miR-607, hsa-miR-6078, hsa-miR-6081, hsa-miR-610, hsa-miR-6125, hsa-miR-6131, hsa-miR-6134, hsa-miR-614, hsa-miR-615-3p, hsa-miR-619-5p, hsa-miR-627-3p, hsa-miR-630, hsa-miR-642a-5p, hsa-miR-643, hsa-miR-6499-3p, hsa-miR-650, hsa-miR-6504-3p,
hsa-miR-6506-5p, hsa-miR-6507-3p, hsa-miR-6507-5p, hsa-miR-651-5p, hsa-miR-6511a-3p, hsa-miR-6511a-5p, hsa-miR-6511b-3p, hsa-miR-6515-3p, hsa-miR-6516-5p, hsa-miR-655-3p, hsa-miR-658, hsa-miR-661, hsa-miR-664a-3p, hsa-miR-665, hsa-miR-670-3p, hsa-miR-6715a-3p, hsa-miR-6715b-3p, hsa-miR-6721-5p, hsa-miR-6722-3p, hsa-miR-6727-3p, hsa-miR-6741-3p, hsa-miR-6755-3p, hsa-miR-6758-3p, hsa-miR-6758-5p, hsa-miR-676-3p,
hsa-miR-6761-5p, hsa-miR-6765-5p, hsa-miR-6768-5p, hsa-miR-6769b-3p, hsa-miR-6770-5p, hsa-miR-6771-3p, hsa-miR-6773-3p, hsa-miR-6777-3p, hsa-miR-6777-5p, hsa-miR-6778-3p, hsa-miR-6778-5p, hsa-miR-6779-5p, hsa-miR-6780a-3p, hsa-miR-6780a-5p, hsa-miR-6785-5p, hsa-miR-6790-3p, hsa-miR-6791-3p, hsa-miR-6796-3p, hsa-miR-6799-5p, hsa-miR-6806-5p, hsa-miR-6807-5p, hsa-miR-6808-5p, hsa-miR-6812-3p, hsa-miR-6816-5p, hsa-miR-6817-3p,
hsa-miR-6818-5p, hsa-miR-6821-3p, hsa-miR-6823-3p, hsa-miR-6823-5p, hsa-miR-6825-5p, hsa-miR-6826-3p, hsa-miR-6827-3p, hsa-miR-6829-3p, hsa-miR-6832-5p, hsa-miR-6836-3p, hsa-miR-6838-3p, hsa-miR-6838-5p, hsa-miR-6840-3p, hsa-miR-6843-3p, hsa-miR-6844, hsa-miR-6848-3p, hsa-miR-6851-5p, hsa-miR-6856-5p, hsa-miR-6865-3p, hsa-miR-6867-3p, hsa-miR-6867-5p, hsa-miR-6868-5p, hsa-miR-6873-3p, hsa-miR-6881-3p, hsa-miR-6883-5p,
hsa-miR-6884-5p, hsa-miR-6889-5p, hsa-miR-6890-3p, hsa-miR-6892-3p, hsa-miR-6893-5p, hsa-miR-6894-5p, hsa-miR-7-1-3p, hsa-miR-7-2-3p, hsa-miR-708-5p, hsa-miR-7106-5p, hsa-miR-7107-5p, hsa-miR-7110-3p, hsa-miR-7111-3p, hsa-miR-7151-3p, hsa-miR-7154-3p, hsa-miR-7157-5p, hsa-miR-7159-5p, hsa-miR-7160-5p, hsa-miR-7161-5p, hsa-miR-7162-3p, hsa-miR-765, hsa-miR-766-5p, hsa-miR-7849-3p, hsa-miR-7853-5p, hsa-miR-7854-3p,
hsa-miR-7977, hsa-miR-8057, hsa-miR-8064, hsa-miR-8073, hsa-miR-8485, hsa-miR-892c-5p, hsa-miR-9-5p, hsa-miR-92a-3p, hsa-miR-93-5p, hsa-miR-940, hsa-miR-943, hsa-miR-98-5p
